# PMC8695320-mmc2.xlsx-Down-Gene

Organism: Homo sapiens
Source: Enrichr library Rummagene signatures
Set type: gene sets mined from supplementary tables of open-access papers
Resource: https://rummagene.com/

Labelled down (104):
P2RY14 CLCN1 RPS4X VNN1 FOXC1 PGM5 SLC1A3 CLRN1 CYYR1 ITGA7 DEFA5 AKR1C4 DSP LPL CHIT1 IFIT1 MMP15 ZNF366 LYPD2 ITGB4 CA12 SLC9A4 SPATC1 SH2D4A AP3B2
IFIT1B RBPMS2 MMP9 KLF14 TIPE3 AIM2 ST8SIA5 GALNTL6 SPESP1 CD177 TMSB4X FAP SMPDL3A MBOAT7 CHMP4C PPP1R11 NECTIN2 PPP1R17 GPR84 HP IL1R2 NXNL2 SMIM11 XCR1 IL18R1
TPSAB1 DNAAF1 AKR1C1 CDK5RAP2 BNIP5 BICDL2 DLC1 PCSK9 CYP19A1 AKR1C2 SYNC TAAR1 TPSB2 HPR MARF1 HGF CD274 RGSL1 SORCS3 PFKFB2 NUP210L EIF1AX TIMP4 RAB3IL1 RGMA
ALOX15B KCNMA1 USP9Y SHOX2 NOS1AP SCN5A FERMT2 CCNA1 ARNT2 ARG1 IL10 ANKRD22 EIF1AY PLSCR4 PCOLCE2 PPM1N TMEM54 AKR1C3 ADGRG2 TIFA SAMSN1 NECAB1 CYP4F3 UTY HPGD
KDM5D IGF2BP3 DDX3Y COL27A1

Study: PMC8695320
